neuroepithelial cell differentiation
Homo sapiens, miEAA, miRPathDB GO Biological process mature

microRNAs (1):
hsa-miR-138-5p
